urocanase deficiency
Caenorhabditis elegans, Alliance of Genome Resources disease annotations

A histidine metabolism disease characterized by urocanic aciduria and other variable manifestations including intellectual disability and intermittent ataxia that has material basis in mutation homozygous or compound heterozygous in the UROC1 gene on chromosome 3q21.3.

Identifier: DOID:0112180
Synonyms: encephalopathy due to urocanase deficiency; high urine urocanic acid levels; urocanate hydratase deficiency; urocanic aciduria; UROCD
Parent terms: is a autosomal recessive disease; is a histidine metabolism disease
Evidence codes: IEA electronic annotation

Associated genes (1):
- uroc-1 (putative urocanate hydratase): implicated via orthology, IEA based on UROC1 (Hsa)
